Organism: Homo sapiens
Source: CellMarker 2.0
Tissue: Prostate
Condition: Neuroendocrine prostate cancer

Marker genes (4):
- SYP (synaptophysin): experiment (PMID 31371344)
- POU3F2 (POU class 3 homeobox 2): reported as BRN2; experiment (PMID 31371344)
- ENO2 (enolase 2): experiment (PMID 31371344)
- CHGA (chromogranin A): experiment (PMID 31371344)

Cell type: Neuron, Prostate, Neuroendocrine prostate cancer
Cell Ontology: CL:0000540
Papers: BRN4 Is a Novel Driver of Neuroendocrine Differentiation in Castration-Resistant Prostate Cancer and Is Selectively Released in Extracellular Vesicles with BRN2. Clinical cancer research : an official journal of the American Association for 2019 (PMID 31371344)
